Cell type: Colonocytes, Colon
Species: Homo sapiens
Database: singleCellBase
Subtypes: Colonocytes-best4
Papers: Mucosal Profiling of Pediatric-Onset Colitis and IBD Reveals Common Pathogenics and Therapeutic Pathways
Tissue: Colon

Markers, PMID 31730855 (35):
ARPC3, CMPK1, SQOR, MSMO1, MOB1A, OXSR1, GABARAPL2, PDXK, ETFA, NABP1, S100A16, MAP2K3, NUCB1, RHEB, RHPN2, EIF4E, CD59, VPS37B, TSC22D1, COX7B, RNF7, ATP5MK, TNFSF10, B3GNT5, MFSD2A,
IDI1, UBE2B, ITM2B, IFR, PERP, CYP51A1, ABCC3, FAM177A1, DYNLT1, CAMTA1

Markers, PMID 31730855 (35):
CMPK1, ETFA, CYP51A1, PERP, OXSR1, IFR, IDI1, PDXK, RNF7, ATP5MK, SQOR, MFSD2A, MOB1A, GABARAPL2, B3GNT5, MAP2K3, NABP1, UBE2B, DYNLT1, MSMO1, TNFSF10, RHEB, ABCC3, S100A16, ARPC3,
COX7B, RHPN2, EIF4E, NUCB1, ITM2B, VPS37B, TSC22D1, FAM177A1, CAMTA1, CD59

Markers, PMID 31730855 (35):
PRDX6, TMBIM6, STK17B, UBB, LAMP1, XRN1, CCL28, ADI1, DESI2, CSTB, VSIG2, DDAH2, ARPC2, TTC22, IFITM2, ACOX1, RHOG, TMPRSS2, IL10RB, GRAMD2B, SLC35G1, PDE4C, SPPL2A, ZFAND2A, CCDC183,
B3GNT3, CRB3, CHMP2A, DUSP3, RNASEK, TJP3, H2AJ, ISG20, RHBDF1, SLC5A3

Markers, PMID 31730855 (35):
- ACOX1 (acyl-CoA oxidase 1)
- ADI1 (acireductone dioxygenase 1)
- ARPC2 (actin related protein 2/3 complex subunit 2)
- B3GNT3 (UDP-GlcNAc:betaGal beta-1,3-N-acetylglucosaminyltransferase 3)
- CCDC183 (coiled-coil domain containing 183)
- CCL28 (C-C motif chemokine ligand 28)
- CHMP2A (charged multivesicular body protein 2A)
- CRB3 (crumbs cell polarity complex component 3)
- CSTB (cystatin B)
- DDAH2 (DDAH family member 2, ADMA-independent)
- DESI2 (desumoylating isopeptidase 2)
- DUSP3 (dual specificity phosphatase 3)
- GRAMD2B (GRAM domain containing 2B)
- H2AJ (H2A.J histone)
- IFITM2 (interferon induced transmembrane protein 2)
- IL10RB (interleukin 10 receptor subunit beta)
- ISG20 (interferon stimulated exonuclease gene 20)
- LAMP1 (lysosome associated membrane protein 1)
- PDE4C (phosphodiesterase 4C)
- PRDX6 (peroxiredoxin 6)
- RHBDF1 (rhomboid 5 homolog 1)
- RHOG (ras homolog family member G)
- RNASEK (ribonuclease K)
- SLC35G1 (solute carrier family 35 member G1)
- SLC5A3 (solute carrier family 5 member 3)
- SPPL2A (signal peptide peptidase like 2A)
- STK17B (serine/threonine kinase 17b)
- TJP3 (tight junction protein 3)
- TMBIM6 (transmembrane BAX inhibitor motif containing 6)
- TMPRSS2 (transmembrane serine protease 2)
- TTC22 (tetratricopeptide repeat domain 22)
- UBB (ubiquitin B)
- VSIG2 (V-set and immunoglobulin domain containing 2)
- XRN1 (5'-3' exoribonuclease 1)
- ZFAND2A (zinc finger AN1-type containing 2A)
